ERAD pathway
Gallus gallus, Gene Ontology annotations

The protein catabolic pathway which targets endoplasmic reticulum (ER)-resident proteins for degradation by the cytoplasmic proteasome. It begins with recognition of the ER-resident protein, includes retrotranslocation (dislocation) of the protein from the ER to the cytosol, protein modifications necessary for correct substrate transfer (e.g. ubiquitination), transport of the protein to the proteasome, and ends with degradation of the protein by the cytoplasmic proteasome.

Identifier: GO:0036503
Synonyms: endoplasmic reticulum-associated degradation; protein degradation by ERAD
Parent terms: is a proteasomal protein catabolic process; is a response to endoplasmic reticulum stress; is a response to chemical
Child terms with annotated genes: retrograde protein transport, ER to cytosol (15); ubiquitin-dependent glycoprotein ERAD pathway (1)
Aspect: biological process
Evidence codes: IBA biological aspect of ancestor; IEA electronic annotation; IMP mutant phenotype; ISS sequence or structural similarity

Genes annotated directly (6):
- YOD1 (YOD1 deubiquitinase): involved in, IBA; IEA; ISS
- AUP1 (AUP1 lipid droplet regulating VLDL assembly factor): involved in, IEA; IBA
- ERLEC1 (endoplasmic reticulum lectin 1): involved in, IEA; IBA
- EDEM2 (ER degradation enhancing alpha-mannosidase like protein 2): involved in, IMP PMID:25092655; IEA
- TMUB1 (transmembrane and ubiquitin like domain containing 1): involved in, IEA; IBA
- MAN1B1 (mannosidase alpha class 1B member 1): involved in, IMP PMID:25092655; IBA; IEA

Genes annotated directly: involved in, IBA (15):
- A0A8V0XAP5
- A0A8V0ZH27
- ANKZF1 (ankyrin repeat and zinc finger domain containing 1)
- CALR (calreticulin)
- CALR3 (calreticulin 3)
- CANX (calnexin)
- CLGN (calmegin)
- FAF1 (Fas associated factor 1)
- FBXO2 (F-box protein 2)
- HSPA5 (heat shock 70kDa protein 5 (glucose-regulated protein, 78kDa))
- MAN1A2 (mannosidase alpha class 1A member 2)
- MAN1C1 (mannosidase, alpha, class 1C, member 1)
- PSMC6 (proteasome 26S subunit, ATPase 6)
- RNF145 (ring finger protein 145)
- RNF5 (ring finger protein 5)

Genes annotated directly: involved in, IEA (21):
AMFR, BRSK1, DERL2, DNAJB12, DNAJC10, EDEM1, EDEM3, GET4, HERPUD1, RHBDD1, STT3B, STUB1, TMEM129, TMEM67, TOR1A, TRIM25, UBE4A, UBE4B, UBQLN1, UBXN6, WFS1

Genes annotated directly: involved in, IBA; IEA (18):
- RNF139 (ring finger protein 139)
- MAN1A1 (mannosidase alpha class 1A member 1)
- SEL1L (SEL1L ERAD E3 ligase adaptor subunit)
- HSP90B1 (heat shock protein 90 beta family member 1)
- RNF103 (ring finger protein 103)
- ECPAS (Ecm29 proteasome adaptor and scaffold)
- USP19 (ubiquitin specific peptidase 19)
- FOXRED2 (FAD dependent oxidoreductase domain containing 2)
- UBXN4 (UBX domain protein 4)
- UBE2J1 (ubiquitin conjugating enzyme E2 J1)
- ERLIN2 (ER lipid raft associated 2)
- LOC107050103 (E3 ubiquitin-protein ligase synoviolin-like)
- DERL3 (derlin 3)
- UBE2J2 (ubiquitin conjugating enzyme E2 J2)
- UBE2G2 (ubiquitin conjugating enzyme E2 G2)
- UFD1 (ubiquitin recognition factor in ER associated degradation 1)
- FAF2 (Fas associated factor family member 2)
- JKAMP (JNK1/MAPK8-associated membrane protein)

Further genes annotated to more specific terms (6):
BCAP29 HM13 NPLOC4 SELENOS SPATA5L1 VCP
